# new growing cell tip

Organism: Aspergillus nidulans FGSC A4
Source: Gene Ontology annotations
Aspect: cellular component
Evidence codes: IEA electronic annotation

A cell tip that was newly formed at the last cell division, and that has started to grow after the cell has activated bipolar cell growth (i.e. in which new end take-off, NETO, has taken place). New end take-off is when monopolar cells initiate bipolar growth.

Genes annotated directly (3):
- kin1 (protein kin1): is active in, IEA
- rho2 (putative Rho GTPase Rho 2): is active in, IEA
- ANIA_03691 (putative AAA family ATPase): is active in, IEA

Identifier: GO:0035841
Synonyms: new cell tip after activation of bipolar cell growth; post-NETO new cell end; post-NETO new cell tip; post-new end take-off new cell tip
Parent terms: is a growing cell tip
